# Disorders Of Developmental Biology R-HSA-9675151

Organism: Homo sapiens
Source: Enrichr library Reactome 2022
Set type: genes taking part in a curated pathway
Resource: https://reactome.org/download-data

Genes (12):
- NCOR1 (nuclear receptor corepressor 1)
- PRKCA (protein kinase C alpha)
- SIN3A (SIN3 transcription regulator family member A)
- MECP2 (methyl-CpG binding protein 2)
- NCOR2 (nuclear receptor corepressor 2)
- HDAC1 (histone deacetylase 1)
- CALM1 (calmodulin 1)
- TBL1X (transducin beta like 1 X-linked)
- GPS2 (G protein pathway suppressor 2)
- HDAC3 (histone deacetylase 3)
- CAMK4 (calcium/calmodulin dependent protein kinase IV)
- TBL1XR1 (TBL1X/Y related 1)
